Organism: Homo sapiens
Source: Harmonizome dataset HPO Gene-Disease Associations
Set type: phenotype
Association: gene-phenotype associations by mapping disease genes to disease phenotypes
Measurement: association by data aggregation

Genes (114):
- ACADVL (acyl-CoA dehydrogenase very long chain)
- ACTA1 (actin alpha 1, skeletal muscle)
- AGL (amylo-alpha-1,6-glucosidase and 4-alpha-glucanotransferase)
- AIFM1 (apoptosis inducing factor mitochondria associated 1)
- ANO5 (anoctamin 5)
- AR (androgen receptor)
- B3GALNT2 (beta-1,3-N-acetylgalactosaminyltransferase 2)
- B3GNT1
- B4GALT1 (beta-1,4-galactosyltransferase 1)
- BAG3 (BAG cochaperone 3)
- C19orf12 (chromosome 19 open reading frame 12)
- CAPN3 (calpain 3)
- CAV3 (caveolin 3)
- CAVIN1 (caveolae associated protein 1)
- CHKB (choline kinase beta)
- CNBP (CCHC-type zinc finger nucleic acid binding protein)
- COG8 (component of oligomeric golgi complex 8)
- COL4A1 (collagen type IV alpha 1 chain)
- COL6A1 (collagen type VI alpha 1 chain)
- COL6A2 (collagen type VI alpha 2 chain)
- COL6A3 (collagen type VI alpha 3 chain)
- COL9A3 (collagen type IX alpha 3 chain)
- COQ2 (coenzyme Q2, polyprenyltransferase)
- CPT1A (carnitine palmitoyltransferase 1A)
- CPT2 (carnitine palmitoyltransferase 2)
- CRPPA (CDP-L-ribitol pyrophosphorylase A)
- CRYAB (crystallin alpha B)
- DAG1 (dystroglycan 1)
- DMD (dystrophin)
- DMGDH (dimethylglycine dehydrogenase)
- DNA2 (DNA replication helicase/nuclease 2)
- DNAJB6 (DnaJ heat shock protein family (Hsp40) member B6)
- DNM2 (dynamin 2)
- DOK7 (docking protein 7)
- DPM1 (dolichyl-phosphate mannosyltransferase subunit 1, catalytic)
- DPM2 (dolichyl-phosphate mannosyltransferase subunit 2, regulatory)
- DPM3 (dolichyl-phosphate mannosyltransferase subunit 3, regulatory)
- DYSF (dysferlin)
- EMD (emerin)
- ENO3 (enolase 3)
- FAM111B (FAM111 trypsin like peptidase B)
- FHL1 (four and a half LIM domains 1)
- FKRP (fukutin related protein)
- FKTN (fukutin)
- FLNC (filamin C)
- GAA (alpha glucosidase)
- GFPT1 (glutamine--fructose-6-phosphate transaminase 1)
- GMPPB (GDP-mannose pyrophosphorylase B)
- GNE (glucosamine (UDP-N-acetyl)-2-epimerase/N-acetylmannosamine kinase)
- GOSR2 (golgi SNAP receptor complex member 2)
- HINT1 (histidine triad nucleotide binding protein 1)
- HNRNPDL (heterogeneous nuclear ribonucleoprotein D like)
- ISCU (iron-sulfur cluster assembly enzyme)
- ITGA7 (integrin subunit alpha 7)
- KCNA1 (potassium voltage-gated channel subfamily A member 1)
- LAMA2 (laminin subunit alpha 2)
- LAMP2 (lysosome associated membrane protein 2)
- LARGE1 (LARGE xylosyl- and glucuronyltransferase 1)
- LDB3 (LIM domain binding 3)
- LDHA (lactate dehydrogenase A)
- LMNA (lamin A/C)
- LPIN1 (lipin 1)
- MATR3 (matrin 3)
- MGME1 (mitochondrial genome maintenance exonuclease 1)
- MVK (mevalonate kinase)
- MYF6 (myogenic factor 6)
- MYH14 (myosin heavy chain 14)
- MYH7 (myosin heavy chain 7)
- MYOT (myotilin)
- NEB (nebulin)
- NSUN2 (NOP2/Sun RNA methyltransferase 2)
- OCRL (OCRL inositol polyphosphate-5-phosphatase)
- ORAI1 (ORAI calcium release-activated calcium modulator 1)
- PGAM2 (phosphoglycerate mutase 2)
- PGM1 (phosphoglucomutase 1)
- PHKA1 (phosphorylase kinase regulatory subunit alpha 1)
- PLA2G6 (phospholipase A2 group VI)
- PLEC (plectin)
- PLEKHG5 (pleckstrin homology and RhoGEF domain containing G5)
- PNPLA2 (patatin like domain 2, triacylglycerol lipase)
- POLG (DNA polymerase gamma, catalytic subunit)
- POLG2 (DNA polymerase gamma 2, accessory subunit)
- POMGNT1 (protein O-linked mannose N-acetylglucosaminyltransferase 1 (beta 1,2-))
- POMK (protein O-mannose kinase)
- POMT1 (protein O-mannosyltransferase 1)
- POMT2 (protein O-mannosyltransferase 2)
- PYGM (glycogen phosphorylase, muscle associated)
- RBCK1 (RANBP2-type and C3HC4-type zinc finger containing 1)
- RYR1 (ryanodine receptor 1)
- SCN4A (sodium voltage-gated channel alpha subunit 4)
- SETX (senataxin)
- SGCA (sarcoglycan alpha)
- SGCB (sarcoglycan beta)
- SGCG (sarcoglycan gamma)
- SIL1 (SIL1 nucleotide exchange factor)
- SLC16A1 (solute carrier family 16 member 1)
- SLC25A20 (solute carrier family 25 member 20)
- STIM1 (stromal interaction molecule 1)
- SUCLA2 (succinate-CoA ligase ADP-forming subunit beta)
- SYNE1 (spectrin repeat containing nuclear envelope protein 1)
- SYNE2 (spectrin repeat containing nuclear envelope protein 2)
- TCAP (titin-cap)
- TFG (trafficking from ER to golgi regulator)
- TIA1 (TIA1 cytotoxic granule associated RNA binding protein)
- TK2 (thymidine kinase 2)
- TMEM165 (transmembrane protein 165)
- TRAPPC11 (trafficking protein particle complex subunit 11)
- TRIM32 (tripartite motif containing 32)
- TRPV4 (transient receptor potential cation channel subfamily V member 4)
- TSFM (Ts translation elongation factor, mitochondrial)
- TTN (titin)
- VCP (valosin containing protein)
- VPS13A (vacuolar protein sorting 13 homolog A)
- XK (X-linked Kx blood group antigen, Kell and VPS13A binding protein)

Gene list: abnormality of circulating enzyme level
Link: http://compbio.charite.de/hpoweb/showterm?id=HP:0011021
